Organism: Homo sapiens
Source: Enrichr library GWAS Catalog 2025
Set type: genes mapped to variants associated with a trait
Resource: https://www.ebi.ac.uk/gwas

Genes (29):
- ALDH1L1 (aldehyde dehydrogenase 1 family member L1)
- CCT6A (chaperonin containing TCP1 subunit 6A)
- CERS4 (ceramide synthase 4)
- CHCHD2 (coiled-coil-helix-coiled-coil-helix domain containing 2)
- CPS1 (carbamoyl-phosphate synthase 1)
- EOMES (eomesodermin)
- FBN3 (fibrillin 3)
- HMGCS2 (3-hydroxy-3-methylglutaryl-CoA synthase 2)
- JMJD1C (jumonji domain containing 1C)
- KLF15 (KLF transcription factor 15)
- LARS2 (leucyl-tRNA synthetase 2, mitochondrial)
- LIMD1 (LIM domain containing 1)
- MRPS17 (mitochondrial ribosomal protein S17)
- NIPSNAP2 (nipsnap homolog 2)
- NRBF2 (nuclear receptor binding factor 2)
- NUPR2 (nuclear protein 2, transcriptional regulator)
- PHGDH (phosphoglycerate dehydrogenase)
- PHKG1 (phosphorylase kinase catalytic subunit gamma 1)
- PSPH (phosphoserine phosphatase)
- REEP3 (receptor accessory protein 3)
- SACM1L (SAC1 like phosphatidylinositide phosphatase)
- SEPTIN14 (septin 14)
- SLC1A4 (solute carrier family 1 member 4)
- SLC4A7 (solute carrier family 4 member 7)
- SLC6A20 (solute carrier family 6 member 20)
- SUMF2 (sulfatase modifying factor 2)
- TMEM161B (transmembrane protein 161B)
- TTC39B (tetratricopeptide repeat domain 39B)
- ZNF713 (zinc finger protein 713)

Gene set: MACULAR TELANGIECTASIA TYPE 2
